GO term: somite development
Species: Sus scrofa
Database: Gene Ontology annotations
Description: The progression of a somite from its initial formation to the mature structure. Somites are mesodermal clusters that are arranged segmentally along the anterior posterior axis of an embryo.
Identifier: GO:0061053
Parent terms: is a epithelium development; part of embryo development
Child terms with annotated genes: somitogenesis (13); myotome development (1); sclerotome development (3)
Aspect: biological process
Evidence codes: IBA biological aspect of ancestor; IEA electronic annotation

Genes annotated directly (2):
- MEOX1 (mesenchyme homeobox 1): involved in, IBA; IEA
- MEOX2 (mesenchyme homeobox 2): involved in, IBA

Genes annotated directly: involved in, IEA (5):
- SHH (sonic hedgehog signaling molecule)
- FRZB (frizzled related protein)
- IHH (Indian hedgehog signaling molecule)
- SMO (smoothened, frizzled class receptor)
- LOXL3 (lysyl oxidase like 3)

Further genes annotated to more specific terms (16):
CRB2, DLL1, FOXB1, FOXC1, FOXC2, MESP1, MESP2, NKX3-1, PAX1, PLXNA2, PPP2R3A, SEMA3C, SFRP2, SIX4, TAF10, TBX18
